Gene list: pergolide CTD 00006492
Species: Homo sapiens
Database: Enrichr library DSigDB
Set type: genes related to a drug: targets, kinase assay hits, perturbation signatures and literature links
Resource: http://tanlab.ucdenver.edu/DSigDB/DSigDBv1.0/

Genes (17):
BAX, CDKN1A, CYP3A4, DRD1, DRD2, HTR1A, HTR1B, HTR1D, HTR2A, HTR2B, HTR2C, KCNA5, MSH2, NFKB1, RELA, SLC22A2, TP53
